microRNA set: ATP8B4
Species: Homo sapiens
Database: miEAA, miRTarBase mature

microRNAs (10):
hsa-miR-208a-5p hsa-miR-208b-5p hsa-miR-3606-3p hsa-miR-4494 hsa-miR-4499 hsa-miR-513a-3p hsa-miR-513c-3p hsa-miR-5585-3p hsa-miR-6761-5p hsa-miR-6857-3p
